Compound: AG 112
Species: Homo sapiens
Database: Probes & Drugs

Targets (15):
- ALDH1A1 (aldehyde dehydrogenase 1 family member A1): biochemical pActivity 5.65
- BLM (BLM RecQ like helicase): biochemical pActivity 4.85
- CYP1A2 (cytochrome P450 family 1 subfamily A member 2): biochemical pActivity 5.4
- CYP3A4 (cytochrome P450 family 3 subfamily A member 4): biochemical pActivity 4.4
- EGFR (epidermal growth factor receptor): inhibitor; biochemical pActivity 6.9; cellular pActivity 7.0
- HIF1A (hypoxia inducible factor 1 subunit alpha): biochemical pActivity 4.8
- HPGD (15-hydroxyprostaglandin dehydrogenase): biochemical pActivity 4.85
- HSD17B10 (hydroxysteroid 17-beta dehydrogenase 10): biochemical pActivity 4.95
- IMPA1 (inositol monophosphatase 1): biochemical pActivity 5.05
- KMT2A (lysine methyltransferase 2A): biochemical pActivity 4.65
- MAPK1 (mitogen-activated protein kinase 1): biochemical pActivity 4.9
- MEN1 (menin 1): biochemical pActivity 4.65
- PKM (pyruvate kinase M1/2): biochemical pActivity 4.5
- PMP22 (peripheral myelin protein 22): biochemical pActivity 4.12
- TSHR (thyroid stimulating hormone receptor): biochemical pActivity 6.9
